Organism: Mus musculus
Source: Alliance of Genome Resources curated wild-type expression
Aspect: anatomical structure

Genes expressed here (9):
- Tbata (thymus, brain and testes associated): (TS28, immunohistochemistry) PMID:19918778
- Krt5 (keratin 5): (TS28, immunohistochemistry) PMID:19918778; (TS28, immunohistochemistry) PMID:28336912
- Aff4 (AF4/FMR2 family, member 4): (TS27, immunohistochemistry) PMID:33369874
- Tnc (tenascin C): (TS28, immunohistochemistry) PMID:7687262
- Aire (autoimmune regulator): (TS28, immunohistochemistry) PMID:31243087; (TS28, immunohistochemistry) PMID:19918778
- Epha1 (Eph receptor A1): (TS28, RNA in situ) PMID:11519828
- Zbtb7a (zinc finger and BTB domain containing 7a): (TS28, immunohistochemistry) PMID:15662416
- Limk2 (LIM domain kinase 2): (TS28, immunohistochemistry) PMID:16399995
- Foxn1 (forkhead box N1): (TS27, immunohistochemistry) PMID:33369874

Structure: thymus medulla epithelium
Identifier: EMAPA:38015
Parent terms: is a thymus epithelium; part of thymus medullary core
